Organism: Rattus norvegicus
Source: miEAA, GO Annotations indirect mature

microRNAs (3):
- rno-miR-124-3p
- rno-miR-98-5p
- rno-miR-17-5p

microRNA set: eye photoreceptor cell differentiation (GO:0001754)
